Organism: Caenorhabditis elegans
Source: Gene Ontology annotations
Aspect: molecular function
Evidence codes: IBA biological aspect of ancestor; IDA direct assay; IEA electronic annotation; ISS sequence or structural similarity

Genes annotated directly (2):
- cbs-1: enables, IDA PMID:22240119; IEA; IBA
- cbs-2: enables, IEA; ISS; IBA

GO term: cystathionine beta-synthase activity
Catalysis of the reaction: L-serine + L-homocysteine = cystathionine + H2O.
Identifier: GO:0004122
Parent terms: is a hydro-lyase activity
